negative regulation of mitochondrial membrane permeability involved in apoptotic process
Bos taurus, Gene Ontology annotations

Any negative regulation of mitochondrial membrane permeability that is involved in apoptotic process.

Identifier: GO:1902109
Synonyms: negative regulation of mitochondrial membrane permeability involved in apoptotic cell death; negative regulation of mitochondrial membrane permeability involved in apoptotic programmed cell death; negative regulation of mitochondrial membrane permeability involved in programmed cell death by apoptosis; negative regulation of transport across mitochondrial membrane involved in apoptotic cell death; negative regulation of transport across mitochondrial membrane involved in apoptotic process; negative regulation of transport across mitochondrial membrane involved in apoptotic programmed cell death
Parent terms: is a negative regulation of mitochondrial membrane permeability; is a regulation of mitochondrial membrane permeability involved in apoptotic process
Aspect: biological process
Evidence codes: IEA electronic annotation

Genes annotated directly (1):
- NOL3 (nucleolar protein 3): involved in, IEA
